# PD014808

Organism: Homo sapiens
Source: Probes & Drugs

Targets (4):
- ALDH1A1 (aldehyde dehydrogenase 1 family member A1): biochemical pActivity 6.8
- HIF1A (hypoxia inducible factor 1 subunit alpha): biochemical pActivity 4.6
- LEF: biochemical pActivity 5.3
- RORC (RAR related orphan receptor C): biochemical pActivity 4.85
